Organism: Mus musculus
Source: miEAA, miRWalk Pathways mature

microRNAs (7):
mmu-let-7b-5p mmu-miR-181a-5p mmu-miR-26a-5p mmu-miR-324-3p mmu-miR-340-5p mmu-miR-425-5p mmu-miR-7b-5p

microRNA set: mmu00531 Glycosaminoglycan degradation
